GFI1 (growth factor independent 1 transcriptional repressor)
Homo sapiens, TransmiR v3, literature

Repressed microRNAs (2):
- hsa-mir-196b: PMID 24334453
- hsa-mir-21: PMID 24334453
